microRNA set: negative regulation of Wnt-Frizzled-LRP5/6 complex assembly (GO:1904723)
Species: Homo sapiens
Database: miEAA, GO Annotations indirect mature

microRNAs (16):
hsa-let-7c-3p, hsa-miR-1-3p, hsa-miR-152-3p, hsa-miR-29a-3p, hsa-miR-29a-5p, hsa-miR-31-5p, hsa-miR-3177-5p, hsa-miR-335-5p, hsa-miR-371a-3p, hsa-miR-372-3p, hsa-miR-373-3p, hsa-miR-4704-3p, hsa-miR-493-3p, hsa-miR-501-5p, hsa-miR-511-3p, hsa-miR-9-5p
